Kinase: CHEK1 (checkpoint kinase 1)
Species: Homo sapiens
Database: KEA3, GTEx.coexp library
Content: genes co-expressed with the kinase across GTEx samples

Co-expressed genes (300):
CDK1, KIF18A, SPC24, FANCI, MCM2, PCLAF, RAN, TCF19, HMMR, PIF1, SKP2, NPM1, LPXN, KIFC1, HMGA1, RPS17, ZCCHC7, NCAPG2, ENO1, SKA3, NDC1, ATAD5, CBX3, CENPL, PRC1,
PAICS, NPM3, GINS4, RHNO1, FANCD2, CDC45, KNTC1, CENPI, POLQ, ANAPC1, IGF2BP3, CKS2, CLSPN, PCNA, NIPA2, MELK, PGAM1, ASF1B, MTFR2, SPC25, RAD54B, CEP55, DEPDC1-AS1, RFC3, MYBL2,
ATAD2, DSCC1, SASS6, RAD18, DCAF13, KIF20A, RFC4, SCARNA22, CKAP2L, DCUN1D5, RPL22L1, PGBD4, DARS2, CDCA7, RUMY2, KIF11, CDC23, DTYMK, BRCA2, MAGOHB, UBE2T, EXOSC9, CENPA, ORC6, ITGA4,
MAD2L1, FANCB, CCNF, PARPBP, FAAP24, SMC4, NUP205, KIF4A, MCM6, VRK1, TOP2A, SNRPF, PUS7L, HJURP, PFAS, BRCA1, RAD54L, RUMY1, EZH2, GNAS-AS1, LINC01572, RFWD3, CENPF, ZNF695, DIAPH3,
SNRPE, TMPO, RECQL, MGAT2, AURKB, CENPE, TK1, DEPDC1, C5orf34, DEPDC4, HMGB2, NUSAP1, RUMY4, MASTL, PLK1, CDC20, BAX, POLH, MND1, LMNB2, POP1, PRR11, TYMS, RBL1, ABCE1,
CCNA2, HASPIN, BORA, FBXO5, TTK, UBE2C, RUVBL1, ZNF215, ESCO2, CDCA5, CCDC138, DHFR, CENPK, TMA16, RAD51, NUF2, RARS1, TFDP1, FIRRM, ASCC3, MCM3, LINC01775, GARS1, CDK6, CDC6,
HEATR1, SNORA73B, EML2-AS1, RAD51AP1, MCM4, SUZ12, SHCBP1, ALG10B, ORC1, ZWINT, KIF20B, EED, MMS22L, PPIH, TPX2, CKAP2, BUB1, SLC16A1-AS1, POLE2, SNRPD1, TIMELESS, CENPW, GTF2H3, KPNB1, ASPM,
CCNB2, RNASEH2A, TUBB, C4orf46, ZNF724, PI4K2B, IKBIP, LMNB1, ZNF492, SRP72, SAAL1, FOXM1, PLK4, SNHG3, POMK, AURKA, ACTR3, SKA1, EXOSC3, ZNF367, PPAT, GINS1, PRKDC, FIGNL1, GSTCD,
PRIM1, ALG10, TRIP13, BUB1B, CKS1B, STAT1, TTF2, NDC80, ERCC6L, KIF14, CCDC18, WDHD1, DLGAP5, TIPIN, ZFP69B, GTSE1, FDXACB1, TOPBP1, BUB3, RRM2, TMX1, STIL, NEIL3, HELLS, BCL2L12,
H2AZ1, DEPDC1B, RPA3, TAF1A, MKI67, SMC2, RANBP1, KIF15, APOBEC3C, XRCC5, GINS2, EXO1, DTL, ARHGAP11A, ATIC, MCM5, WDR76, CHAMP1, CHAF1A, BIRC5, CDT1, CDCA8, RACGAP1, MCM10, STX18-AS1,
ALYREF, FAM111B, CENPM, HAUS1, HAUS8, DDIAS, CCNB1, NCAPG, TEDC2, EME1, SLX4IP, SGO1, MTDH, GART, CENPH, TICRR, ERH, SPDL1, KIF18B, NCAPH, BRIP1, IQGAP3, CIP2A, E2F7, NCAPD2,
CCT8, MIS18A, RMI2, RFC5, NUP37, CSTF3-DT, UBL7-DT, ACTR2, POC1A, RRM1, KIF23, NRAS, MIS18BP1, CDC25A, LNCTAM34A, XRCC2, ECT2, TRAIP, ANKRD33B, TRIM59, LDHA, SNORD17, BOLA2, PIMREG, FEN1
